Organism: Mus musculus
Source: Rat Genome Database disease ontology annotations
Evidence codes: IAGP association of genotype and phenotype; ISO sequence orthology

Genes annotated directly (4):
- Snap25 (synaptosomal-associated protein 25): ISO from ClinVar PMID:25741868
- Cdkl5 (cyclin dependent kinase like 5): IAGP from MouseDO; ISO from CTD; ISO from OMIM; 2 more | severity, ISO PMID:22678952
- Mecp2 (methyl CpG binding protein 2): ISO from ClinVar PMID:25741868
- Atp6v1a (ATPase, H+ transporting, lysosomal V1 subunit A): ISO from ClinVar PMID:25741868

Disease: developmental and epileptic encephalopathy 2
A developmental and epileptic encephalopathy characterized by X-linked dominant inheritance of seizure onset in the first months of life, intellectual disability, and poor motor control that has material basis in mutation in the CDKL5 gene on chromosome Xp22.
Identifier: DOID:0080467
Synonyms: atypical Rett Syndrome, CDKL5-related; CDKL5-RELATED DISORDER; DEE2; early infantile epileptic encephalopathy 2; EIEE2; ISSX2
Parent terms: is a early infantile epileptic encephalopathy; is a X-linked dominant disease; is a developmental and epileptic encephalopathy; is a Rett syndrome
